Organism: Homo sapiens
Source: Enrichr library Azimuth 2023
Set type: marker genes of a cell type
Resource: https://azimuth.hubmapconsortium.org/

Genes (9):
FSCN1 RASSF4 IDO1 CCL19 TMEM176A TIFAB LAMP3 LGALS2 AOC1

Gene set: Tonsil-L2-aDC3
